GO term: chemorepulsion involved in interneuron migration from the subpallium to the cortex
Species: Mus musculus
Database: Gene Ontology annotations
Description: The creation and reception of signals that result in the movement of interneurons away from the signal during migration from the subpallium to the cortex.
Identifier: GO:0021842
Synonyms: negative chemotaxis involved in interneuron migration from the subpallium to the cortex
Parent terms: is a negative chemotaxis; part of directional guidance of interneurons involved in migration from the subpallium to the cortex
Aspect: biological process
Evidence codes: IMP mutant phenotype

Genes annotated directly (2):
- Nrg1 (neuregulin 1): acts upstream of or within, IMP PMID:22376909
- Nrg3 (neuregulin 3): acts upstream of or within, IMP PMID:22376909
